Relations of Homo sapiens RPS3P7 in curated interaction databases, through Pathway Commons

RPS3P7 interacts with TRIM25 (BioGRID) [PMID 29117863].